# dusp16

Organism: Danio rerio
Source: FishEnrichr library GO Biological Process 2018
Set type: genes annotated to a Gene Ontology biological process

Genes (53):
acvr1l adprh akt3a atg10 b3galt2 b3galt4 b3galt6 b3gnt2a b3gnt2b b3gnt2l bmp2k camk2a cdk1 cdk10 cdk11b cdk12 cdk13 cdk14 cdk15 cdk16 cdk19 cdk2 cdk4 cdk5 cdk6
cdk7 cdk8 cdk9 chek1 dusp8a dusp8b engase fntb glyctk gpaa1 LOC100333524 mpi nrbp1 pdxp pggt1b phkb phlpp1 porcn prkaa1 si:ch211-255p10 si:ch211-274p24 si:dkey-166c18 si:dkey-16p21 stk11 ubl5
wnk2 zgc:153169 zgc:85858
